# increased neurofibrosarcoma incidence

Organism: Mus musculus
Source: Mouse Genome Informatics, Mammalian Phenotype annotations of single-gene genotypes

greater than the expected number of a highly aggressive malignant neoplasm arising from the fibrous connective tissue surrounding peripheral nerves, in a specific population in a given time period

Genes whose perturbation gives this phenotype (2):
- Nf1 (neurofibromin 1): Nf1<tm1Tyj>/Nf1<+> PMID:7920653
- Nf2 (neurofibromin 2): Nf2<tm1Gth>/Nf2<+> PMID:10887156

Identifier: MP:0002030
Synonyms: increased fibroblastic neurosarcoma incidence
Parent terms: is a increased nervous system tumor incidence; is a increased fibrosarcoma incidence
